Organism: Canis lupus familiaris
Source: Gene Ontology annotations
Aspect: cellular component
Evidence codes: IBA biological aspect of ancestor; IEA electronic annotation

Genes annotated directly (3):
- CCNE1: part of, IBA; IEA
- CDK2: part of, IEA
- CCNE2: part of, IBA

GO term: cyclin E1-CDK2 complex
A protein complex consisting of cyclin E1 and cyclin-dependent kinase 2 (CDK2). Cyclins are characterized by periodicity in protein abundance throughout the cell cycle. Cyclin-dependent kinases represent a family of serine/threonine protein kinases that become active upon binding to a cyclin regulatory partner.
Identifier: GO:0097134
Parent terms: is a cyclin-dependent protein kinase holoenzyme complex
